Organism: Homo sapiens
Source: Gene Ontology annotations
Aspect: molecular function
Evidence codes: EXP inferred from experiment; IBA biological aspect of ancestor; IDA direct assay; IEA electronic annotation; ISS sequence or structural similarity; TAS traceable author statement

Genes annotated directly (7):
- SLC38A1 (solute carrier family 38 member 1): enables, ISS; IEA
- SLC38A2 (solute carrier family 38 member 2): enables, ISS; IEA
- SLC38A4 (solute carrier family 38 member 4): enables, ISS
- SLC6A15 (solute carrier family 6 member 15): enables, EXP PMID:16226721; IBA; IEA
- SLC6A17 (solute carrier family 6 member 17): enables, ISS
- SLC6A20 (solute carrier family 6 member 20): enables, IDA PMID:33428810; IBA; ISS (has input L-proline) PMID:15632147
- SLC6A7 (solute carrier family 6 member 7): enables, IDA (occurs in synaptic membrane; part of brain) PMID:7651355; TAS; IBA

GO term: proline:sodium symporter activity
Enables the transfer of a solute or solutes from one side of a membrane to the other according to the reaction: proline(out) + Na+(out) = proline(in) + Na+(in).
Identifier: GO:0005298
Synonyms: sodium/proline symporter activity
Parent terms: is a amino acid:sodium symporter activity; is a organic acid:sodium symporter activity; is a carboxylic acid transmembrane transporter activity
